Symmetric spinal nerve root neurofibromas
Homo sapiens, Human Phenotype Ontology gene annotations

Multiple neurofibromas of the spinal nerve roots with a symmetric distribution.

Identifier: HP:0006851
Synonyms: Spinal nerve root neurofibromas, symmetric, multiple
Parent terms: is a Spinal neurofibroma

Genes with this phenotype in their diseases (1):
- NF1 (neurofibromin 1): spinal neurofibromatosis (OMIM:162210)
